Organism: Homo sapiens
Source: Enrichr library Rare Diseases AutoRIF Gene Lists
Set type: genes associated with a disease
Resource: https://amp.pharm.mssm.edu/geneshot/

Genes (18):
DLX5 GAL COIL FES WNT1 MSC MSX2 NF1 BCR WNT3A COL1A1 RUNX2 TBP CAST FGF2 BAD BMP2 LRP5

Gene list: Congenital pseudoarthrosis
